Organism: Homo sapiens
Source: miEAA, GO Annotations indirect mature

microRNAs (19):
hsa-miR-6715a-3p, hsa-miR-184, hsa-miR-208a-5p, hsa-miR-607, hsa-miR-193b-3p, hsa-miR-335-5p, hsa-let-7e-5p, hsa-miR-4719, hsa-miR-33a-5p, hsa-miR-1-3p, hsa-miR-191-5p, hsa-miR-208b-5p, hsa-miR-1305, hsa-miR-1250-3p, hsa-miR-4804-5p, hsa-miR-330-3p, hsa-miR-149-5p, hsa-let-7b-5p, hsa-miR-4694-3p

microRNA set: pre-B cell differentiation (GO:0002329)
